# cilium assembly (GO:0060271)

Organism: Homo sapiens
Source: miEAA, GO Annotations indirect mature

microRNAs (1473):
hsa-let-7a-2-3p, hsa-let-7a-3p, hsa-let-7a-5p, hsa-let-7b-3p, hsa-let-7b-5p, hsa-let-7c-3p, hsa-let-7c-5p, hsa-let-7d-5p, hsa-let-7e-5p, hsa-let-7f-1-3p, hsa-let-7f-5p, hsa-let-7g-3p, hsa-let-7g-5p, hsa-let-7i-5p, hsa-miR-1-3p, hsa-miR-100-5p, hsa-miR-101-3p, hsa-miR-101-5p, hsa-miR-103a-2-5p, hsa-miR-103a-3p, hsa-miR-103b, hsa-miR-105-5p, hsa-miR-106a-3p, hsa-miR-106a-5p, hsa-miR-106b-5p,
hsa-miR-107, hsa-miR-10a-5p, hsa-miR-10b-5p, hsa-miR-1184, hsa-miR-1193, hsa-miR-1197, hsa-miR-1200, hsa-miR-1205, hsa-miR-1206, hsa-miR-1207-5p, hsa-miR-1208, hsa-miR-122-3p, hsa-miR-122-5p, hsa-miR-1224-3p, hsa-miR-1225-3p, hsa-miR-1226-3p, hsa-miR-1226-5p, hsa-miR-1227-3p, hsa-miR-1227-5p, hsa-miR-1228-3p, hsa-miR-1229-3p, hsa-miR-1229-5p, hsa-miR-122b-5p, hsa-miR-1234-3p, hsa-miR-1236-3p,
hsa-miR-1237-3p, hsa-miR-1238-3p, hsa-miR-124-3p, hsa-miR-1243, hsa-miR-1245a, hsa-miR-1245b-3p, hsa-miR-1246, hsa-miR-1247-3p, hsa-miR-1248, hsa-miR-1250-3p, hsa-miR-1251-3p, hsa-miR-1251-5p, hsa-miR-1252-3p, hsa-miR-1252-5p, hsa-miR-1253, hsa-miR-1257, hsa-miR-125a-3p, hsa-miR-125a-5p, hsa-miR-125b-2-3p, hsa-miR-125b-5p, hsa-miR-126-5p, hsa-miR-1260a, hsa-miR-1260b, hsa-miR-1261, hsa-miR-1262,
hsa-miR-1264, hsa-miR-1265, hsa-miR-1266-3p, hsa-miR-1266-5p, hsa-miR-1267, hsa-miR-127-3p, hsa-miR-127-5p, hsa-miR-1272, hsa-miR-1273h-3p, hsa-miR-1273h-5p, hsa-miR-1277-3p, hsa-miR-1277-5p, hsa-miR-128-1-5p, hsa-miR-128-2-5p, hsa-miR-128-3p, hsa-miR-1281, hsa-miR-1283, hsa-miR-1285-3p, hsa-miR-1286, hsa-miR-1287-5p, hsa-miR-1288-5p, hsa-miR-129-5p, hsa-miR-1292-3p, hsa-miR-1292-5p, hsa-miR-1294,
hsa-miR-1297, hsa-miR-1298-3p, hsa-miR-1298-5p, hsa-miR-1299, hsa-miR-1301-3p, hsa-miR-1301-5p, hsa-miR-1302, hsa-miR-1303, hsa-miR-1304-3p, hsa-miR-1304-5p, hsa-miR-1305, hsa-miR-1306-3p, hsa-miR-1306-5p, hsa-miR-1307-3p, hsa-miR-130a-3p, hsa-miR-130a-5p, hsa-miR-130b-3p, hsa-miR-130b-5p, hsa-miR-132-3p, hsa-miR-1321, hsa-miR-1322, hsa-miR-1324, hsa-miR-133a-3p, hsa-miR-133b, hsa-miR-134-5p,
hsa-miR-1343-3p, hsa-miR-135a-3p, hsa-miR-135b-3p, hsa-miR-136-3p, hsa-miR-136-5p, hsa-miR-138-1-3p, hsa-miR-138-2-3p, hsa-miR-139-3p, hsa-miR-139-5p, hsa-miR-140-3p, hsa-miR-140-5p, hsa-miR-141-3p, hsa-miR-141-5p, hsa-miR-142-3p, hsa-miR-142-5p, hsa-miR-143-5p, hsa-miR-144-3p, hsa-miR-145-5p, hsa-miR-1468-3p, hsa-miR-146a-3p, hsa-miR-146a-5p, hsa-miR-146b-3p, hsa-miR-1470, hsa-miR-148a-3p, hsa-miR-148b-3p,
hsa-miR-149-3p, hsa-miR-149-5p, hsa-miR-150-3p, hsa-miR-150-5p, hsa-miR-151a-3p, hsa-miR-151a-5p, hsa-miR-151b, hsa-miR-152-3p, hsa-miR-153-3p, hsa-miR-153-5p, hsa-miR-154-3p, hsa-miR-155-5p, hsa-miR-1587, hsa-miR-15a-3p, hsa-miR-15a-5p, hsa-miR-15b-5p, hsa-miR-16-1-3p, hsa-miR-16-2-3p, hsa-miR-16-5p, hsa-miR-17-3p, hsa-miR-17-5p, hsa-miR-181a-5p, hsa-miR-181b-5p, hsa-miR-181c-5p, hsa-miR-181d-5p,
hsa-miR-182-5p, hsa-miR-1827, hsa-miR-183-3p, hsa-miR-186-3p, hsa-miR-186-5p, hsa-miR-188-3p, hsa-miR-188-5p, hsa-miR-18a-5p, hsa-miR-18b-5p, hsa-miR-1909-3p, hsa-miR-1909-5p, hsa-miR-190a-3p, hsa-miR-1910-3p, hsa-miR-1911-3p, hsa-miR-1914-3p, hsa-miR-1915-3p, hsa-miR-192-3p, hsa-miR-192-5p, hsa-miR-193a-3p, hsa-miR-193a-5p, hsa-miR-193b-3p, hsa-miR-193b-5p, hsa-miR-194-3p, hsa-miR-195-3p, hsa-miR-195-5p,
hsa-miR-196a-3p, hsa-miR-196a-5p, hsa-miR-196b-3p, hsa-miR-196b-5p, hsa-miR-197-3p, hsa-miR-197-5p, hsa-miR-1972, hsa-miR-1976, hsa-miR-198, hsa-miR-19a-3p, hsa-miR-19a-5p, hsa-miR-19b-3p, hsa-miR-200a-3p, hsa-miR-200b-3p, hsa-miR-200c-3p, hsa-miR-203a-3p, hsa-miR-203b-3p, hsa-miR-203b-5p, hsa-miR-204-3p, hsa-miR-204-5p, hsa-miR-205-3p, hsa-miR-205-5p, hsa-miR-2053, hsa-miR-208a-3p, hsa-miR-208a-5p,
hsa-miR-208b-3p, hsa-miR-208b-5p, hsa-miR-20a-3p, hsa-miR-20a-5p, hsa-miR-20b-5p, hsa-miR-21-5p, hsa-miR-210-3p, hsa-miR-211-5p, hsa-miR-2115-3p, hsa-miR-2115-5p, hsa-miR-2116-3p, hsa-miR-212-5p, hsa-miR-214-3p, hsa-miR-214-5p, hsa-miR-215-3p, hsa-miR-215-5p, hsa-miR-216a-3p, hsa-miR-216b-3p, hsa-miR-216b-5p, hsa-miR-217-5p, hsa-miR-218-2-3p, hsa-miR-218-5p, hsa-miR-219a-1-3p, hsa-miR-219a-5p, hsa-miR-22-3p,
hsa-miR-22-5p, hsa-miR-221-3p, hsa-miR-221-5p, hsa-miR-222-3p, hsa-miR-222-5p, hsa-miR-223-3p, hsa-miR-223-5p, hsa-miR-224-3p, hsa-miR-2276-3p, hsa-miR-2276-5p, hsa-miR-2277-5p, hsa-miR-2278, hsa-miR-2355-5p, hsa-miR-2392, hsa-miR-23a-3p, hsa-miR-23a-5p, hsa-miR-23b-3p, hsa-miR-23b-5p, hsa-miR-23c, hsa-miR-24-1-5p, hsa-miR-24-2-5p, hsa-miR-24-3p, hsa-miR-2467-3p, hsa-miR-2467-5p, hsa-miR-25-3p,
hsa-miR-25-5p, hsa-miR-2681-5p, hsa-miR-2682-3p, hsa-miR-26a-1-3p, hsa-miR-26a-2-3p, hsa-miR-26a-5p, hsa-miR-26b-5p, hsa-miR-27a-3p, hsa-miR-27b-3p, hsa-miR-27b-5p, hsa-miR-28-3p, hsa-miR-28-5p, hsa-miR-296-3p, hsa-miR-296-5p, hsa-miR-298, hsa-miR-29a-3p, hsa-miR-29b-2-5p, hsa-miR-29b-3p, hsa-miR-29c-3p, hsa-miR-300, hsa-miR-301a-3p, hsa-miR-301a-5p, hsa-miR-301b-3p, hsa-miR-301b-5p, hsa-miR-302a-3p,
hsa-miR-302a-5p, hsa-miR-302b-3p, hsa-miR-302c-3p, hsa-miR-302d-3p, hsa-miR-302e, hsa-miR-3065-3p, hsa-miR-3065-5p, hsa-miR-3074-3p, hsa-miR-3074-5p, hsa-miR-30a-3p, hsa-miR-30a-5p, hsa-miR-30b-3p, hsa-miR-30b-5p, hsa-miR-30c-1-3p, hsa-miR-30c-2-3p, hsa-miR-30c-5p, hsa-miR-30d-3p, hsa-miR-30d-5p, hsa-miR-30e-3p, hsa-miR-30e-5p, hsa-miR-31-3p, hsa-miR-31-5p, hsa-miR-3116, hsa-miR-3117-5p, hsa-miR-3118,
hsa-miR-3119, hsa-miR-3120-3p, hsa-miR-3120-5p, hsa-miR-3121-3p, hsa-miR-3121-5p, hsa-miR-3122, hsa-miR-3123, hsa-miR-3124-3p, hsa-miR-3125, hsa-miR-3126-3p, hsa-miR-3126-5p, hsa-miR-3130-3p, hsa-miR-3131, hsa-miR-3132, hsa-miR-3133, hsa-miR-3134, hsa-miR-3135b, hsa-miR-3136-5p, hsa-miR-3138, hsa-miR-3139, hsa-miR-3140-3p, hsa-miR-3140-5p, hsa-miR-3143, hsa-miR-3144-3p, hsa-miR-3144-5p,
hsa-miR-3145-5p, hsa-miR-3148, hsa-miR-3149, hsa-miR-3150a-5p, hsa-miR-3150b-3p, hsa-miR-3150b-5p, hsa-miR-3152-3p, hsa-miR-3153, hsa-miR-3154, hsa-miR-3155a, hsa-miR-3155b, hsa-miR-3156-3p, hsa-miR-3156-5p, hsa-miR-3157-5p, hsa-miR-3158-3p, hsa-miR-3158-5p, hsa-miR-3159, hsa-miR-3160-5p, hsa-miR-3162-5p, hsa-miR-3163, hsa-miR-3164, hsa-miR-3165, hsa-miR-3170, hsa-miR-3173-3p, hsa-miR-3173-5p,
hsa-miR-3176, hsa-miR-3178, hsa-miR-3179, hsa-miR-3182, hsa-miR-3183, hsa-miR-3184-3p, hsa-miR-3184-5p, hsa-miR-3185, hsa-miR-3187-3p, hsa-miR-3187-5p, hsa-miR-3188, hsa-miR-3189-3p, hsa-miR-3189-5p, hsa-miR-3190-3p, hsa-miR-3190-5p, hsa-miR-3191-3p, hsa-miR-3192-5p, hsa-miR-3194-3p, hsa-miR-3194-5p, hsa-miR-3199, hsa-miR-32-3p, hsa-miR-32-5p, hsa-miR-3202, hsa-miR-320a-3p, hsa-miR-320b,
hsa-miR-320c, hsa-miR-320d, hsa-miR-320e, hsa-miR-324-3p, hsa-miR-324-5p, hsa-miR-326, hsa-miR-328-3p, hsa-miR-329-3p, hsa-miR-331-3p, hsa-miR-331-5p, hsa-miR-335-3p, hsa-miR-335-5p, hsa-miR-338-3p, hsa-miR-338-5p, hsa-miR-339-5p, hsa-miR-33a-5p, hsa-miR-340-5p, hsa-miR-342-3p, hsa-miR-345-3p, hsa-miR-34a-3p, hsa-miR-34a-5p, hsa-miR-34b-3p, hsa-miR-34c-3p, hsa-miR-34c-5p, hsa-miR-3529-3p,
hsa-miR-3605-5p, hsa-miR-3606-3p, hsa-miR-3606-5p, hsa-miR-3609, hsa-miR-361-3p, hsa-miR-361-5p, hsa-miR-3611, hsa-miR-3612, hsa-miR-3613-3p, hsa-miR-3614-3p, hsa-miR-3614-5p, hsa-miR-3616-5p, hsa-miR-3617-5p, hsa-miR-3618, hsa-miR-362-3p, hsa-miR-362-5p, hsa-miR-3620-5p, hsa-miR-3621, hsa-miR-3622a-5p, hsa-miR-3622b-5p, hsa-miR-363-3p, hsa-miR-363-5p, hsa-miR-3646, hsa-miR-3652, hsa-miR-3659,
hsa-miR-365a-5p, hsa-miR-365b-5p, hsa-miR-3661, hsa-miR-3662, hsa-miR-3663-3p, hsa-miR-3663-5p, hsa-miR-3664-3p, hsa-miR-3664-5p, hsa-miR-3665, hsa-miR-3666, hsa-miR-3667-3p, hsa-miR-3667-5p, hsa-miR-3668, hsa-miR-367-3p, hsa-miR-367-5p, hsa-miR-3671, hsa-miR-3672, hsa-miR-3674, hsa-miR-3675-3p, hsa-miR-3675-5p, hsa-miR-3678-3p, hsa-miR-3678-5p, hsa-miR-3679-3p, hsa-miR-3680-3p, hsa-miR-3681-3p,
hsa-miR-3681-5p, hsa-miR-3684, hsa-miR-3685, hsa-miR-3688-3p, hsa-miR-3689a-3p, hsa-miR-3689b-3p, hsa-miR-3689c, hsa-miR-3689d, hsa-miR-369-3p, hsa-miR-3690, hsa-miR-3692-3p, hsa-miR-3692-5p, hsa-miR-370-3p, hsa-miR-371a-5p, hsa-miR-371b-3p, hsa-miR-371b-5p, hsa-miR-372-3p, hsa-miR-372-5p, hsa-miR-373-3p, hsa-miR-373-5p, hsa-miR-374a-5p, hsa-miR-374b-5p, hsa-miR-374c-3p, hsa-miR-375-3p, hsa-miR-376a-5p,
hsa-miR-376c-3p, hsa-miR-377-3p, hsa-miR-377-5p, hsa-miR-378a-3p, hsa-miR-378a-5p, hsa-miR-378g, hsa-miR-378j, hsa-miR-380-5p, hsa-miR-381-3p, hsa-miR-381-5p, hsa-miR-382-5p, hsa-miR-383-3p, hsa-miR-383-5p, hsa-miR-384, hsa-miR-3908, hsa-miR-3913-5p, hsa-miR-3914, hsa-miR-3915, hsa-miR-3916, hsa-miR-3918, hsa-miR-3919, hsa-miR-3921, hsa-miR-3922-3p, hsa-miR-3924, hsa-miR-3925-3p,
hsa-miR-3925-5p, hsa-miR-3926, hsa-miR-3927-3p, hsa-miR-3927-5p, hsa-miR-3928-3p, hsa-miR-3928-5p, hsa-miR-3929, hsa-miR-3934-5p, hsa-miR-3938, hsa-miR-3940-3p, hsa-miR-3940-5p, hsa-miR-3941, hsa-miR-3942-3p, hsa-miR-3942-5p, hsa-miR-3943, hsa-miR-3973, hsa-miR-3974, hsa-miR-3975, hsa-miR-3977, hsa-miR-3978, hsa-miR-410-3p, hsa-miR-411-5p, hsa-miR-412-3p, hsa-miR-421, hsa-miR-423-3p,
hsa-miR-423-5p, hsa-miR-424-5p, hsa-miR-425-5p, hsa-miR-4252, hsa-miR-4253, hsa-miR-4254, hsa-miR-4255, hsa-miR-4257, hsa-miR-4261, hsa-miR-4262, hsa-miR-4264, hsa-miR-4269, hsa-miR-4270, hsa-miR-4272, hsa-miR-4276, hsa-miR-4277, hsa-miR-4279, hsa-miR-4282, hsa-miR-4284, hsa-miR-4286, hsa-miR-4287, hsa-miR-4289, hsa-miR-429, hsa-miR-4290, hsa-miR-4291,
hsa-miR-4292, hsa-miR-4294, hsa-miR-4295, hsa-miR-4298, hsa-miR-4302, hsa-miR-4303, hsa-miR-4304, hsa-miR-4305, hsa-miR-4307, hsa-miR-4308, hsa-miR-431-5p, hsa-miR-4310, hsa-miR-4311, hsa-miR-4314, hsa-miR-4316, hsa-miR-4319, hsa-miR-432-5p, hsa-miR-4320, hsa-miR-4323, hsa-miR-4324, hsa-miR-4325, hsa-miR-4328, hsa-miR-4329, hsa-miR-433-3p, hsa-miR-4330,
hsa-miR-4418, hsa-miR-4421, hsa-miR-4422, hsa-miR-4423-3p, hsa-miR-4423-5p, hsa-miR-4424, hsa-miR-4427, hsa-miR-4428, hsa-miR-4429, hsa-miR-4430, hsa-miR-4432, hsa-miR-4433a-3p, hsa-miR-4433b-3p, hsa-miR-4434, hsa-miR-4435, hsa-miR-4437, hsa-miR-4438, hsa-miR-4439, hsa-miR-4441, hsa-miR-4443, hsa-miR-4445-5p, hsa-miR-4446-5p, hsa-miR-4448, hsa-miR-4451, hsa-miR-4452,
hsa-miR-4455, hsa-miR-4457, hsa-miR-4458, hsa-miR-4460, hsa-miR-4462, hsa-miR-4463, hsa-miR-4464, hsa-miR-4465, hsa-miR-4468, hsa-miR-4469, hsa-miR-4471, hsa-miR-4476, hsa-miR-4478, hsa-miR-4480, hsa-miR-4481, hsa-miR-4484, hsa-miR-4485-5p, hsa-miR-4486, hsa-miR-4487, hsa-miR-4492, hsa-miR-4494, hsa-miR-4495, hsa-miR-4496, hsa-miR-4498, hsa-miR-4499,
hsa-miR-449a, hsa-miR-449b-3p, hsa-miR-449c-3p, hsa-miR-4500, hsa-miR-4502, hsa-miR-4503, hsa-miR-4505, hsa-miR-4507, hsa-miR-450a-1-3p, hsa-miR-450b-5p, hsa-miR-4510, hsa-miR-4512, hsa-miR-4514, hsa-miR-4516, hsa-miR-4517, hsa-miR-4518, hsa-miR-4519, hsa-miR-452-3p, hsa-miR-4520-3p, hsa-miR-4522, hsa-miR-4524a-3p, hsa-miR-4524a-5p, hsa-miR-4524b-3p, hsa-miR-4524b-5p, hsa-miR-4528,
hsa-miR-4530, hsa-miR-4533, hsa-miR-4536-5p, hsa-miR-4537, hsa-miR-4539, hsa-miR-454-3p, hsa-miR-4540, hsa-miR-455-3p, hsa-miR-455-5p, hsa-miR-4633-3p, hsa-miR-4634, hsa-miR-4635, hsa-miR-4638-3p, hsa-miR-4638-5p, hsa-miR-4639-3p, hsa-miR-4640-5p, hsa-miR-4643, hsa-miR-4645-5p, hsa-miR-4646-5p, hsa-miR-4649-3p, hsa-miR-4649-5p, hsa-miR-4650-3p, hsa-miR-4650-5p, hsa-miR-4651, hsa-miR-4652-5p,
hsa-miR-4653-3p, hsa-miR-4653-5p, hsa-miR-4655-5p, hsa-miR-4656, hsa-miR-4659a-3p, hsa-miR-4659b-3p, hsa-miR-466, hsa-miR-4660, hsa-miR-4666a-3p, hsa-miR-4668-5p, hsa-miR-4672, hsa-miR-4673, hsa-miR-4674, hsa-miR-4675, hsa-miR-4678, hsa-miR-4680-3p, hsa-miR-4680-5p, hsa-miR-4682, hsa-miR-4684-5p, hsa-miR-4685-3p, hsa-miR-4685-5p, hsa-miR-4686, hsa-miR-4687-5p, hsa-miR-4689, hsa-miR-4691-3p,
hsa-miR-4691-5p, hsa-miR-4692, hsa-miR-4694-3p, hsa-miR-4694-5p, hsa-miR-4695-3p, hsa-miR-4695-5p, hsa-miR-4696, hsa-miR-4697-3p, hsa-miR-4698, hsa-miR-4699-5p, hsa-miR-4700-3p, hsa-miR-4701-3p, hsa-miR-4701-5p, hsa-miR-4703-5p, hsa-miR-4704-5p, hsa-miR-4706, hsa-miR-4707-3p, hsa-miR-4709-3p, hsa-miR-4711-5p, hsa-miR-4712-3p, hsa-miR-4713-3p, hsa-miR-4713-5p, hsa-miR-4714-3p, hsa-miR-4715-3p, hsa-miR-4716-3p,
hsa-miR-4716-5p, hsa-miR-4717-5p, hsa-miR-4719, hsa-miR-4720-3p, hsa-miR-4722-3p, hsa-miR-4722-5p, hsa-miR-4723-3p, hsa-miR-4723-5p, hsa-miR-4725-5p, hsa-miR-4726-3p, hsa-miR-4726-5p, hsa-miR-4727-3p, hsa-miR-4727-5p, hsa-miR-4728-5p, hsa-miR-4729, hsa-miR-4731-5p, hsa-miR-4732-3p, hsa-miR-4732-5p, hsa-miR-4733-3p, hsa-miR-4735-3p, hsa-miR-4735-5p, hsa-miR-4736, hsa-miR-4738-5p, hsa-miR-4739, hsa-miR-4740-3p,
hsa-miR-4741, hsa-miR-4742-3p, hsa-miR-4742-5p, hsa-miR-4743-5p, hsa-miR-4745-5p, hsa-miR-4747-3p, hsa-miR-4747-5p, hsa-miR-4748, hsa-miR-4749-5p, hsa-miR-4752, hsa-miR-4753-3p, hsa-miR-4753-5p, hsa-miR-4755-3p, hsa-miR-4755-5p, hsa-miR-4756-3p, hsa-miR-4756-5p, hsa-miR-4757-5p, hsa-miR-4758-3p, hsa-miR-4760-3p, hsa-miR-4761-5p, hsa-miR-4762-3p, hsa-miR-4762-5p, hsa-miR-4763-3p, hsa-miR-4763-5p, hsa-miR-4766-3p,
hsa-miR-4766-5p, hsa-miR-4768-3p, hsa-miR-4768-5p, hsa-miR-4769-3p, hsa-miR-4772-3p, hsa-miR-4772-5p, hsa-miR-4773, hsa-miR-4775, hsa-miR-4776-3p, hsa-miR-4778-3p, hsa-miR-4778-5p, hsa-miR-4779, hsa-miR-4780, hsa-miR-4781-3p, hsa-miR-4782-3p, hsa-miR-4782-5p, hsa-miR-4783-5p, hsa-miR-4784, hsa-miR-4786-3p, hsa-miR-4786-5p, hsa-miR-4789-3p, hsa-miR-4789-5p, hsa-miR-4790-5p, hsa-miR-4793-3p, hsa-miR-4793-5p,
hsa-miR-4794, hsa-miR-4795-3p, hsa-miR-4795-5p, hsa-miR-4796-3p, hsa-miR-4797-3p, hsa-miR-4797-5p, hsa-miR-4799-5p, hsa-miR-4802-5p, hsa-miR-4804-3p, hsa-miR-483-3p, hsa-miR-483-5p, hsa-miR-484, hsa-miR-485-3p, hsa-miR-485-5p, hsa-miR-486-3p, hsa-miR-486-5p, hsa-miR-487a-3p, hsa-miR-490-3p, hsa-miR-493-3p, hsa-miR-493-5p, hsa-miR-495-3p, hsa-miR-496, hsa-miR-497-3p, hsa-miR-497-5p, hsa-miR-498-5p,
hsa-miR-499a-3p, hsa-miR-499a-5p, hsa-miR-499b-3p, hsa-miR-5000-5p, hsa-miR-5001-3p, hsa-miR-5001-5p, hsa-miR-5002-3p, hsa-miR-5003-3p, hsa-miR-5006-3p, hsa-miR-5007-3p, hsa-miR-5007-5p, hsa-miR-5008-5p, hsa-miR-5009-3p, hsa-miR-500a-3p, hsa-miR-500a-5p, hsa-miR-500b-3p, hsa-miR-500b-5p, hsa-miR-501-5p, hsa-miR-5011-5p, hsa-miR-503-3p, hsa-miR-503-5p, hsa-miR-504-3p, hsa-miR-505-3p, hsa-miR-505-5p, hsa-miR-507,
hsa-miR-508-3p, hsa-miR-508-5p, hsa-miR-5087, hsa-miR-5088-3p, hsa-miR-5089-5p, hsa-miR-509-3-5p, hsa-miR-509-5p, hsa-miR-5090, hsa-miR-510-5p, hsa-miR-511-3p, hsa-miR-512-3p, hsa-miR-512-5p, hsa-miR-513a-3p, hsa-miR-513a-5p, hsa-miR-513b-5p, hsa-miR-513c-3p, hsa-miR-513c-5p, hsa-miR-514a-3p, hsa-miR-514b-3p, hsa-miR-514b-5p, hsa-miR-515-5p, hsa-miR-516a-3p, hsa-miR-516b-3p, hsa-miR-516b-5p, hsa-miR-517-5p,
hsa-miR-517c-3p, hsa-miR-5186, hsa-miR-5187-3p, hsa-miR-5189-3p, hsa-miR-5189-5p, hsa-miR-518a-5p, hsa-miR-5190, hsa-miR-5192, hsa-miR-5193, hsa-miR-5194, hsa-miR-5195-3p, hsa-miR-5195-5p, hsa-miR-5196-3p, hsa-miR-5196-5p, hsa-miR-5197-3p, hsa-miR-519a-3p, hsa-miR-519b-3p, hsa-miR-519c-3p, hsa-miR-519d-3p, hsa-miR-519d-5p, hsa-miR-519e-5p, hsa-miR-520a-3p, hsa-miR-520b-3p, hsa-miR-520c-3p, hsa-miR-520d-3p,
hsa-miR-520d-5p, hsa-miR-520e-3p, hsa-miR-520f-3p, hsa-miR-520g-3p, hsa-miR-520h, hsa-miR-522-3p, hsa-miR-524-5p, hsa-miR-526b-3p, hsa-miR-526b-5p, hsa-miR-527, hsa-miR-532-3p, hsa-miR-539-5p, hsa-miR-541-5p, hsa-miR-542-3p, hsa-miR-543, hsa-miR-544a, hsa-miR-544b, hsa-miR-545-3p, hsa-miR-545-5p, hsa-miR-548a-3p, hsa-miR-548a-5p, hsa-miR-548aa, hsa-miR-548ab, hsa-miR-548ad-5p, hsa-miR-548ae-3p,
hsa-miR-548ae-5p, hsa-miR-548ah-3p, hsa-miR-548ah-5p, hsa-miR-548aj-3p, hsa-miR-548aj-5p, hsa-miR-548ak, hsa-miR-548am-3p, hsa-miR-548am-5p, hsa-miR-548an, hsa-miR-548ao-3p, hsa-miR-548ao-5p, hsa-miR-548ap-3p, hsa-miR-548ap-5p, hsa-miR-548aq-3p, hsa-miR-548aq-5p, hsa-miR-548ar-3p, hsa-miR-548ar-5p, hsa-miR-548as-5p, hsa-miR-548at-5p, hsa-miR-548au-5p, hsa-miR-548av-5p, hsa-miR-548aw, hsa-miR-548ax, hsa-miR-548ay-5p, hsa-miR-548az-3p,
hsa-miR-548az-5p, hsa-miR-548b-3p, hsa-miR-548b-5p, hsa-miR-548bb-5p, hsa-miR-548c-3p, hsa-miR-548c-5p, hsa-miR-548d-5p, hsa-miR-548e-3p, hsa-miR-548f-3p, hsa-miR-548f-5p, hsa-miR-548g-5p, hsa-miR-548h-5p, hsa-miR-548i, hsa-miR-548j-3p, hsa-miR-548j-5p, hsa-miR-548k, hsa-miR-548l, hsa-miR-548m, hsa-miR-548n, hsa-miR-548o-5p, hsa-miR-548p, hsa-miR-548s, hsa-miR-548t-3p, hsa-miR-548t-5p, hsa-miR-548v,
hsa-miR-548w, hsa-miR-548x-3p, hsa-miR-548x-5p, hsa-miR-548y, hsa-miR-550b-2-5p, hsa-miR-552-3p, hsa-miR-555, hsa-miR-556-5p, hsa-miR-557, hsa-miR-5571-3p, hsa-miR-5571-5p, hsa-miR-5579-5p, hsa-miR-558, hsa-miR-5580-3p, hsa-miR-5581-3p, hsa-miR-5582-3p, hsa-miR-5582-5p, hsa-miR-5584-3p, hsa-miR-5584-5p, hsa-miR-5585-5p, hsa-miR-5586-3p, hsa-miR-5589-3p, hsa-miR-5589-5p, hsa-miR-559, hsa-miR-5590-3p,
hsa-miR-561-3p, hsa-miR-561-5p, hsa-miR-562, hsa-miR-563, hsa-miR-564, hsa-miR-568, hsa-miR-5680, hsa-miR-5681a, hsa-miR-5687, hsa-miR-5688, hsa-miR-5690, hsa-miR-5691, hsa-miR-5692a, hsa-miR-5692b, hsa-miR-5692c, hsa-miR-5693, hsa-miR-5694, hsa-miR-5695, hsa-miR-5697, hsa-miR-5698, hsa-miR-5699-3p, hsa-miR-5699-5p, hsa-miR-570-3p, hsa-miR-5703, hsa-miR-5704,
hsa-miR-5706, hsa-miR-573, hsa-miR-574-5p, hsa-miR-5787, hsa-miR-579-3p, hsa-miR-580-5p, hsa-miR-581, hsa-miR-582-5p, hsa-miR-583, hsa-miR-584-3p, hsa-miR-584-5p, hsa-miR-586, hsa-miR-587, hsa-miR-588, hsa-miR-589-3p, hsa-miR-590-3p, hsa-miR-592, hsa-miR-593-5p, hsa-miR-597-3p, hsa-miR-603, hsa-miR-604, hsa-miR-605-5p, hsa-miR-606, hsa-miR-607, hsa-miR-6071,
hsa-miR-6072, hsa-miR-6073, hsa-miR-6077, hsa-miR-6079, hsa-miR-608, hsa-miR-6080, hsa-miR-6083, hsa-miR-6085, hsa-miR-6086, hsa-miR-6089, hsa-miR-610, hsa-miR-611, hsa-miR-612, hsa-miR-6124, hsa-miR-6127, hsa-miR-6128, hsa-miR-6129, hsa-miR-6130, hsa-miR-6131, hsa-miR-6132, hsa-miR-6133, hsa-miR-6134, hsa-miR-614, hsa-miR-615-3p, hsa-miR-616-5p,
hsa-miR-6165, hsa-miR-617, hsa-miR-619-5p, hsa-miR-622, hsa-miR-623, hsa-miR-624-3p, hsa-miR-627-3p, hsa-miR-628-3p, hsa-miR-629-3p, hsa-miR-629-5p, hsa-miR-630, hsa-miR-631, hsa-miR-633, hsa-miR-634, hsa-miR-636, hsa-miR-640, hsa-miR-641, hsa-miR-642a-5p, hsa-miR-643, hsa-miR-645, hsa-miR-646, hsa-miR-647, hsa-miR-648, hsa-miR-6499-3p, hsa-miR-650,
hsa-miR-6500-3p, hsa-miR-6500-5p, hsa-miR-6501-5p, hsa-miR-6502-5p, hsa-miR-6504-3p, hsa-miR-6505-5p, hsa-miR-6506-5p, hsa-miR-6507-3p, hsa-miR-6507-5p, hsa-miR-6508-3p, hsa-miR-6508-5p, hsa-miR-6509-5p, hsa-miR-651-3p, hsa-miR-651-5p, hsa-miR-6510-5p, hsa-miR-6511a-5p, hsa-miR-6511b-5p, hsa-miR-6512-3p, hsa-miR-6513-3p, hsa-miR-6513-5p, hsa-miR-6514-3p, hsa-miR-6514-5p, hsa-miR-6515-3p, hsa-miR-6515-5p, hsa-miR-6516-3p,
hsa-miR-6516-5p, hsa-miR-652-3p, hsa-miR-653-5p, hsa-miR-656-3p, hsa-miR-656-5p, hsa-miR-658, hsa-miR-660-3p, hsa-miR-661, hsa-miR-663b, hsa-miR-664a-5p, hsa-miR-664b-3p, hsa-miR-665, hsa-miR-670-3p, hsa-miR-670-5p, hsa-miR-671-5p, hsa-miR-6715a-3p, hsa-miR-6715b-3p, hsa-miR-6715b-5p, hsa-miR-6718-5p, hsa-miR-6720-3p, hsa-miR-6720-5p, hsa-miR-6721-5p, hsa-miR-6722-3p, hsa-miR-6722-5p, hsa-miR-6724-5p,
hsa-miR-6727-3p, hsa-miR-6728-3p, hsa-miR-6729-5p, hsa-miR-6730-3p, hsa-miR-6731-5p, hsa-miR-6732-5p, hsa-miR-6733-5p, hsa-miR-6734-3p, hsa-miR-6734-5p, hsa-miR-6736-3p, hsa-miR-6736-5p, hsa-miR-6738-3p, hsa-miR-6738-5p, hsa-miR-6739-5p, hsa-miR-6740-5p, hsa-miR-6741-3p, hsa-miR-6742-3p, hsa-miR-6744-3p, hsa-miR-6745, hsa-miR-6746-5p, hsa-miR-6747-3p, hsa-miR-6749-3p, hsa-miR-675-3p, hsa-miR-675-5p, hsa-miR-6750-3p,
hsa-miR-6750-5p, hsa-miR-6752-5p, hsa-miR-6753-3p, hsa-miR-6754-3p, hsa-miR-6754-5p, hsa-miR-6755-3p, hsa-miR-6757-3p, hsa-miR-6758-3p, hsa-miR-6758-5p, hsa-miR-6759-3p, hsa-miR-676-5p, hsa-miR-6760-3p, hsa-miR-6760-5p, hsa-miR-6761-3p, hsa-miR-6762-3p, hsa-miR-6762-5p, hsa-miR-6764-5p, hsa-miR-6765-3p, hsa-miR-6765-5p, hsa-miR-6766-3p, hsa-miR-6768-3p, hsa-miR-6768-5p, hsa-miR-6769a-3p, hsa-miR-6769b-3p, hsa-miR-6770-5p,
hsa-miR-6771-3p, hsa-miR-6771-5p, hsa-miR-6773-3p, hsa-miR-6773-5p, hsa-miR-6774-5p, hsa-miR-6775-5p, hsa-miR-6776-5p, hsa-miR-6777-3p, hsa-miR-6778-3p, hsa-miR-6779-5p, hsa-miR-6780a-3p, hsa-miR-6780a-5p, hsa-miR-6780b-3p, hsa-miR-6781-3p, hsa-miR-6783-3p, hsa-miR-6785-5p, hsa-miR-6787-3p, hsa-miR-6788-5p, hsa-miR-6790-3p, hsa-miR-6791-3p, hsa-miR-6791-5p, hsa-miR-6792-3p, hsa-miR-6792-5p, hsa-miR-6793-3p, hsa-miR-6794-3p,
hsa-miR-6794-5p, hsa-miR-6796-3p, hsa-miR-6798-5p, hsa-miR-6799-3p, hsa-miR-6799-5p, hsa-miR-6800-3p, hsa-miR-6804-3p, hsa-miR-6805-3p, hsa-miR-6806-3p, hsa-miR-6807-3p, hsa-miR-6807-5p, hsa-miR-6808-5p, hsa-miR-6809-3p, hsa-miR-6811-3p, hsa-miR-6811-5p, hsa-miR-6813-3p, hsa-miR-6813-5p, hsa-miR-6814-5p, hsa-miR-6817-3p, hsa-miR-6817-5p, hsa-miR-6818-5p, hsa-miR-6819-3p, hsa-miR-6820-3p, hsa-miR-6821-3p, hsa-miR-6821-5p,
hsa-miR-6822-5p, hsa-miR-6825-5p, hsa-miR-6828-3p, hsa-miR-6828-5p, hsa-miR-6829-3p, hsa-miR-6829-5p, hsa-miR-6830-3p, hsa-miR-6830-5p, hsa-miR-6831-5p, hsa-miR-6832-3p, hsa-miR-6832-5p, hsa-miR-6833-3p, hsa-miR-6833-5p, hsa-miR-6834-5p, hsa-miR-6835-3p, hsa-miR-6836-5p, hsa-miR-6837-3p, hsa-miR-6837-5p, hsa-miR-6838-3p, hsa-miR-6838-5p, hsa-miR-6839-3p, hsa-miR-6839-5p, hsa-miR-6840-3p, hsa-miR-6842-3p, hsa-miR-6842-5p,
hsa-miR-6843-3p, hsa-miR-6844, hsa-miR-6845-3p, hsa-miR-6845-5p, hsa-miR-6847-3p, hsa-miR-6847-5p, hsa-miR-6848-3p, hsa-miR-6849-3p, hsa-miR-6849-5p, hsa-miR-6851-5p, hsa-miR-6852-5p, hsa-miR-6854-5p, hsa-miR-6855-5p, hsa-miR-6856-3p, hsa-miR-6856-5p, hsa-miR-6858-3p, hsa-miR-6858-5p, hsa-miR-6859-3p, hsa-miR-6859-5p, hsa-miR-6860, hsa-miR-6861-5p, hsa-miR-6862-5p, hsa-miR-6864-3p, hsa-miR-6864-5p, hsa-miR-6865-3p,
hsa-miR-6866-3p, hsa-miR-6866-5p, hsa-miR-6867-3p, hsa-miR-6867-5p, hsa-miR-6868-3p, hsa-miR-6869-5p, hsa-miR-6870-5p, hsa-miR-6871-3p, hsa-miR-6872-3p, hsa-miR-6873-3p, hsa-miR-6873-5p, hsa-miR-6874-5p, hsa-miR-6875-3p, hsa-miR-6875-5p, hsa-miR-6876-5p, hsa-miR-6877-3p, hsa-miR-6878-3p, hsa-miR-6878-5p, hsa-miR-6879-3p, hsa-miR-6880-5p, hsa-miR-6881-3p, hsa-miR-6882-5p, hsa-miR-6883-5p, hsa-miR-6884-3p, hsa-miR-6884-5p,
hsa-miR-6888-3p, hsa-miR-6890-3p, hsa-miR-6890-5p, hsa-miR-6891-3p, hsa-miR-6891-5p, hsa-miR-6892-3p, hsa-miR-6893-3p, hsa-miR-6893-5p, hsa-miR-6894-5p, hsa-miR-6895-3p, hsa-miR-6895-5p, hsa-miR-7-1-3p, hsa-miR-7-2-3p, hsa-miR-7-5p, hsa-miR-708-5p, hsa-miR-7106-3p, hsa-miR-7106-5p, hsa-miR-7107-3p, hsa-miR-7107-5p, hsa-miR-7108-5p, hsa-miR-7109-3p, hsa-miR-7110-3p, hsa-miR-7110-5p, hsa-miR-7111-3p, hsa-miR-7111-5p,
hsa-miR-7112-3p, hsa-miR-7113-3p, hsa-miR-7151-3p, hsa-miR-7151-5p, hsa-miR-7152-5p, hsa-miR-7153-3p, hsa-miR-7154-5p, hsa-miR-7156-3p, hsa-miR-7157-5p, hsa-miR-7159-5p, hsa-miR-7160-5p, hsa-miR-7161-3p, hsa-miR-7162-5p, hsa-miR-744-3p, hsa-miR-744-5p, hsa-miR-758-5p, hsa-miR-759, hsa-miR-762, hsa-miR-764, hsa-miR-765, hsa-miR-766-3p, hsa-miR-766-5p, hsa-miR-767-3p, hsa-miR-767-5p, hsa-miR-769-5p,
hsa-miR-7703, hsa-miR-7705, hsa-miR-7843-3p, hsa-miR-7846-3p, hsa-miR-7847-3p, hsa-miR-7849-3p, hsa-miR-7850-5p, hsa-miR-7851-3p, hsa-miR-7852-3p, hsa-miR-7853-5p, hsa-miR-7856-5p, hsa-miR-7976, hsa-miR-7977, hsa-miR-8052, hsa-miR-8054, hsa-miR-8055, hsa-miR-8057, hsa-miR-8059, hsa-miR-8060, hsa-miR-8062, hsa-miR-8063, hsa-miR-8064, hsa-miR-8066, hsa-miR-8067, hsa-miR-8068,
hsa-miR-8069, hsa-miR-8071, hsa-miR-8073, hsa-miR-8076, hsa-miR-8077, hsa-miR-8078, hsa-miR-8079, hsa-miR-8080, hsa-miR-8084, hsa-miR-8085, hsa-miR-8086, hsa-miR-8087, hsa-miR-8485, hsa-miR-873-3p, hsa-miR-873-5p, hsa-miR-874-3p, hsa-miR-874-5p, hsa-miR-875-3p, hsa-miR-875-5p, hsa-miR-877-3p, hsa-miR-887-5p, hsa-miR-888-5p, hsa-miR-889-5p, hsa-miR-892a, hsa-miR-892c-5p,
hsa-miR-9-5p, hsa-miR-921, hsa-miR-922, hsa-miR-924, hsa-miR-92a-3p, hsa-miR-92b-3p, hsa-miR-93-3p, hsa-miR-93-5p, hsa-miR-933, hsa-miR-934, hsa-miR-935, hsa-miR-939-3p, hsa-miR-940, hsa-miR-941, hsa-miR-942-3p, hsa-miR-943, hsa-miR-944, hsa-miR-95-5p, hsa-miR-9500, hsa-miR-98-3p, hsa-miR-98-5p, hsa-miR-99a-3p, hsa-miR-99b-3p
